# H3K27me3_Penis Foreskin Keratinocyte Primary Cells

Organism: Homo sapiens
Source: Harmonizome dataset Roadmap Epigenomics Histone Modification Site Profiles
Set type: histone modification site profile
Association: gene-histone modification site profile associations by modification of histone near gene in cell or tissue
Measurement: histone DNA-binding by ChIP-seq

Genes (313):
SOX17, CRH, NPY5R, TPM3, MMP16, SPECC1, ADAM19, EMILIN2, BEND4, COL26A1, SRSF12, SLC4A10, COCH, LRRTM1, EDIL3, GHSR, ADRA1A, CD70, POU4F1, ZIC3, LONRF2, COL6A5, GCM2, NTN3, MIR3665,
PCP4L1, SPHKAP, PROKR1, LINC03122, SNAP91, ACCSL, CACNB2, VIPR2, PKD2L1, KCNN2, NTF3, EYA4, DPY19L2P4, KCNA4, DNER, LONRF3, PRTG, TBXT, BSN, KDR, FNDC1, GRIN2A, PDE1C, GPM6A, TMEM26,
WNT2, PLPPR1, SCN8A, SCNN1G, PAQR9, BEAN1, GPR12, MOGAT1, LRFN5, ASTN2, CHN1, CCDC149, IFNA5, CNR1, LOC494141, MYO3A, DCLK3, SIM2, AJM1, BHMT, PPFIA2, PCDH17, UNC5C, RSPO3, COLEC12,
B3GAT2, ELAVL4, INSL4, CDX2, KLK2, LMO1, MIR122, RAI2, MAPK4, DDX25, MMP23B, FAM184B, ERG, BOLL, TAC1, EPHA5, HBA2, DYNLT5, HCRTR2, SDK1, MYRIP, TACR3, HELT, SLC7A14, CCL18,
NRXN1, FLT3, NWD2, SPON1, ALDH1A2, KCNA3, C10orf53, ADAMTS20, FRMD3, PPM1E, PLXNC1, PDE10A, OCA2, MIR3591, HYDIN, CACNA1A, BAALC-AS2, ADAM23, RAB6D, SUSD5, UNC5D, MOS, MEDAG, AGTR1, BMP7,
NMBR, STXBP5L, MCF2L2, SLC35F4, KCTD8, RNF150, CHRM2, MEGF11, PRKAR2B, HS3ST4, BMP6, KCNB2, LHX1, SOX3, TMEFF2, CDH2, KIAA0087, PIP5K1B, HTR2C, CFAP299, INSM1, PDZD4, RALYL, KRT38, ABCB4,
CTNND2, KCNJ3, LOC392232, AK5, SCG3, RRAGD, PCDH10, RASL10A, STK32A, HLF, APBB1IP, PTPRR, PCSK1, TMEM163, KCNK12, DMRTA2, PARM1, PLAC9, PAX4, LRRC55, FAM81A, SFTA3, MPPED2, MCHR2, CD1A,
KISS1R, NELL1, CCR2, ASCL4, NXPH2, TRPC3, MASP1, LORICRIN, GPR139, DAB1, RPS6KA2, KRT72, SH3GL2, DRD5, ESX1, FOXE1, SLC1A2, SERTM1, VAT1L, NPY2R, CEACAM6, KCNQ3, MYOCD, TCF24, LINC00473,
TAS2R40, BSN-DT, RIPOR2, DBX2, WDR72, GABRB3, ADCY2, PCDHGA11, ZFPM2, MEOX2, TMEM176A, ADAMTS16, UCHL1, PCDHAC1, CALB1, GPR158, FOXF2, ECRG4, CDH7, SYCP1, FUT9, GRIN3A, CLIC6, IRF8, CLVS2,
FGF20, MAN1C1, KIT, RCAN2, DLG3, AKAIN1, LOC283683, SNTG2, MAGEL2, MIR4483, GALR1, NETO1, MECOM, PDZRN3, RYR3, SUSD4, NPFFR2, GRM3, DACT2, ADCY5, FERD3L, FOXI2, EGLN3, HEPACAM, HAO2,
CASC15, SALL2, KCNH7, MIR1179, SRD5A2, CBLN4, WIF1, LOC100287792, SLC5A1, DPP6, LRRN1, CA8, MARCHF3, LRP2, AMPH, SRRM4, KCNC2, FXYD6, DOK5, TTPA, FRMD4A, C11orf87, BDNF, GREM1, FMN2,
SOHLH2, ARNT2, SLC34A2, CFTR, MDGA2, TRPA1, DLX6, PROK2, PRLHR, ZRANB2-AS1, DCHS2, SIX1, CACNA1C, TMEM229A, NDNF, SEZ6L, EBF2, CNTNAP5, CPNE4, RARRES2, HCN1, SYN2, ADCY8, GNAO1, CALCR,
FGF10, ADGRB3, WIPF1, GAS7, CYP4X1, PDE8B, JCAD, SIX6, NPY, SLAIN1, MSC, SHISAL2B, KCNIP4
